contact dermatitis
Mus musculus, Rat Genome Database disease ontology annotations

A type of acute or chronic skin reaction in which sensitivity is manifested by reactivity to materials or substances coming in contact with the skin. It may involve allergic or non-allergic mechanisms.

Identifier: DOID:2773
Synonyms: contact dermatitides; contact dermatitis/eczema; Contact Eczema; contact hypersensitivities; Contact Hypersensitivity; Contact Sensitivities
Parent terms: is a dermatitis; is a Eczematous Skin Diseases
Child terms with annotated genes: irritant dermatitis (11); allergic contact dermatitis (204); occupational dermatitis (9); Eczema (25)
Evidence codes: IDA direct assay; IEP expression pattern; IMP mutant phenotype; ISO sequence orthology

Genes annotated directly (85):
- Bcl2 (B cell leukemia/lymphoma 2): ISO from CTD PMID:25724174
- Nqo1 (NAD(P)H dehydrogenase, quinone 1): ISO from CTD PMID:25724174
- G6pdx (glucose-6-phosphate dehydrogenase X-linked): ISO from CTD PMID:25724174
- Cxcl14 (C-X-C motif chemokine ligand 14): ISO from CTD PMID:25724174
- Cyp1a1 (cytochrome P450, family 1, subfamily a, polypeptide 1): ISO from CTD PMID:25724174
- Hsp90aa1 (heat shock protein 90, alpha (cytosolic), class A member 1): ISO from CTD PMID:25724174
- Psmd12 (proteasome (prosome, macropain) 26S subunit, non-ATPase, 12): ISO from CTD PMID:25724174
- Ugt1a1 (UDP glucuronosyltransferase 1 family, polypeptide A1): ISO from CTD PMID:25724174
- Il18 (interleukin 18): ISO from CTD PMID:25724174
- Krt2 (keratin 2): ISO from CTD PMID:25724174
- Txnrd1 (thioredoxin reductase 1): ISO from CTD PMID:25724174
- Il4 (interleukin 4): treatment, IEP PMID:12188032
- Gsr (glutathione reductase): ISO from CTD PMID:25724174
- Xrcc1 (X-ray repair complementing 1): susceptibility, ISO PMID:23375119
- Il13 (interleukin 13): treatment, IDA PMID:19951958
- Gss (glutathione synthetase): ISO from CTD PMID:25724174
- Ahr (aryl-hydrocarbon receptor): ISO from CTD PMID:25724174
- Igfbp2 (insulin-like growth factor binding protein 2): ISO from CTD PMID:25724174
- Tlr4 (toll-like receptor 4): ISO from CTD PMID:18725520
- Defb1 (defensin beta 1): ISO from CTD PMID:25724174
- Hspb1 (heat shock protein family B (small) member 1): ISO from CTD PMID:25724174
- Hmox1 (heme oxygenase 1): ISO from CTD PMID:25724174
- Krt4 (keratin 4): ISO from CTD PMID:25724174
- Mmp8 (matrix metallopeptidase 8): ISO from CTD PMID:25724174
- Lcn2 (lipocalin 2): ISO from CTD PMID:25724174
- Cd44 (CD44 antigen): ISO from CTD PMID:25724174
- Icam1 (intercellular adhesion molecule 1): IMP PMID:20182448
- Ccl2 (C-C motif chemokine ligand 2): IEP PMID:22679019
- Ugt1a6b (UDP glucuronosyltransferase 1 family, polypeptide A6B): ISO from CTD PMID:25724174
- Cyp1b1 (cytochrome P450, family 1, subfamily b, polypeptide 1): ISO from CTD PMID:25724174
- Anxa1 (annexin A1): IMP PMID:23267026
- Ltb (lymphotoxin B): IMP PMID:11390430
- Ctss (cathepsin S): ISO from CTD PMID:25724174
- Ager (advanced glycosylation end product-specific receptor): IMP PMID:23594597
- Cd86 (CD86 antigen): ISO from CTD PMID:25724174
- Nqo2 (N-ribosyldihydronicotinamide quinone reductase 2): ISO from CTD PMID:25724174
- Akr1c21 (aldo-keto reductase family 1, member C21): ISO from CTD PMID:25724174
- Mmp10 (matrix metallopeptidase 10): ISO from CTD PMID:25724174
- Esr2 (estrogen receptor 2 (beta)): severity, IMP PMID:18167605
- Igfbp6 (insulin-like growth factor binding protein 6): ISO from CTD PMID:25724174
- Krt10 (keratin 10): ISO from CTD PMID:25724174
- Akr1b10 (aldo-keto reductase family 1, member B10): ISO from CTD PMID:25724174
- Pir (pirin): ISO from CTD PMID:25724174
- Prdx6 (peroxiredoxin 6): ISO from CTD PMID:25724174
- Fabp4 (fatty acid binding protein 4, adipocyte): ISO from CTD PMID:25724174
- Nrg1 (neuregulin 1): ISO from CTD PMID:25724174
- H2-DMa (histocompatibility 2, class II, locus DMa): ISO from CTD PMID:18348411
- Crhr1 (corticotropin releasing hormone receptor 1): ISO from CTD PMID:12631246
- S100a8 (S100 calcium binding protein A8 (calgranulin A)): ISO from CTD PMID:25724174
- Mlana (melan-A): ISO from CTD PMID:25724174
- Cxcr3 (C-X-C motif chemokine receptor 3): ISO from CTD PMID:25724174
- Osm (oncostatin M): ISO from CTD PMID:25724174
- Stoml2 (stomatin (Epb7.2)-like 2): ISO from CTD PMID:25724174
- Casp8 (caspase 8): ISO from CTD PMID:25724174
- Serpinb3d (serine (or cysteine) peptidase inhibitor, clade B (ovalbumin), member 3D): ISO from CTD PMID:25724174
- Flg (filaggrin): ISO from CTD PMID:25724174
- Ctla4 (cytotoxic T-lymphocyte-associated protein 4): IMP PMID:11348467
- Kdr (kinase insert domain protein receptor): IMP PMID:15500639
- Txn1 (thioredoxin 1): ISO from CTD PMID:25724174
- Slc7a11 (solute carrier family 7 (cationic amino acid transporter, y+ system), member 11): ISO from CTD PMID:25724174
- Serpinb3a (serine (or cysteine) peptidase inhibitor, clade B (ovalbumin), member 3A): ISO from CTD PMID:25724174
- Dusp1 (dual specificity phosphatase 1): ISO from CTD PMID:25724174 | treatment, IMP PMID:23076500
- Ing1 (inhibitor of growth family, member 1): ISO from CTD PMID:25724174
- Gstp1 (glutathione S-transferase, pi 1): ISO from CTD PMID:25724174
- Sell (selectin, lymphocyte): IMP PMID:20182448
- Sod3 (superoxide dismutase 3, extracellular): ISO from CTD PMID:17392825
- Tnfsf9 (tumor necrosis factor (ligand) superfamily, member 9): ISO from CTD PMID:25724174
- Lta (lymphotoxin A): IMP PMID:11390430
- Fth1 (ferritin heavy polypeptide 1): ISO from CTD PMID:25724174
- Sod1 (superoxide dismutase 1, soluble): ISO from CTD PMID:25724174
- Kif2c (kinesin family member 2C): ISO from CTD PMID:25724174
- Ccn2 (cellular communication network factor 2): ISO from CTD PMID:25724174
- F11r (F11 receptor): IMP PMID:15343392
- Cldn1 (claudin 1): ISO from CTD PMID:23136956
- Hdac4 (histone deacetylase 4): ISO from CTD PMID:25724174
- Saa1 (serum amyloid A 1): ISO from CTD PMID:15944321
- Tpsab1 (tryptase alpha/beta 1): ISO from CTD PMID:25724174
- Ccr1 (C-C motif chemokine receptor 1): ISO from CTD PMID:25724174
- Ccl27a (C-C motif chemokine ligand 27A): ISO from CTD PMID:25724174
- Glb1 (galactosidase, beta 1): ISO from CTD PMID:25724174
- Gclc (glutamate-cysteine ligase, catalytic subunit): ISO from CTD PMID:25724174
- Ddit3 (DNA-damage inducible transcript 3): ISO from CTD PMID:25724174
- Cd46 (CD46 antigen, complement regulatory protein): ISO PMID:12055630
- Vegfa (vascular endothelial growth factor A): ISO from CTD PMID:25724174
- Tlr8 (toll-like receptor 8): ISO from CTD PMID:25724174

Further genes annotated to more specific terms (214):
Abca6, Actl9, Adam17, Aicda, Aldh2, Apoe, Armc9, Artn, Asrgl1, Atp1a2, Bdkrb2, Bdnf, Bmp6, C2, C3, Cacna1d, Calcrl, Card11, Cbr1, Ccdc39, Ccdc80, Ccl11, Ccl17, Ccl19, Ccl20,
Ccl22, Ccl24, Ccl26, Ccl5, Ccr2, Ccr3, Ccr5, Cd14, Cd36, Cd3d, Cd40, Cd80, Cdk13, Cdsn, Chd8, Cic, Cidec, Cish, Cldn23, Cma1, Cntn3, Coasy, Col6a5, Crem, Csnk2a1,
Ctsc, Ctse, Cul4b, Cx3cl1, Cx3cr1, Cxcl10, Cxcl2, Cyp4f39, Dnah11, Dock8, Ear1, Emb, Emsy, Ep300, Ets2, F13a1, F2, Fas, Fcgr3, Fgl2, Flt1, Foxp3, Fyb1, Fzd6, Gabbr1,
Grk2, Gstm1, Gstt1, H2-Pa, Havcr1, Havcr2, Hnmt, Hsd11b1, Hydin, Ier3, Ifi30, Ifng, Ifngr1, Ifnl3, Igsf6, Il10, Il13ra1, Il13ra2, Il17a, Il17f, Il18bp, Il1a, Il1b, Il2, Il21r,
Il23a, Il25, Il2ra, Il31, Il33, Il4ra, Il5, Il6, Ipcef1, Itgam, Jam2, Jam3, Kcnd3, Kcnj11, Kmo, Kng1, Lrba, Mapk8, Mbl2, Mc1r, Meox1, Mir155, Mir21a, Mki67, Mmp3,
Mmp9, Mrc1, Ms4a2, Mxd1, Naa15, Nampt, Nat1, Nat2, Ncf4, Nfe2l2, Nfkbia, Nfkbiz, Ngf, Ngfr, Ninj1, Nlrc4, Nod1, Npsr1, Ntrk1, Numa1, Ogg1, Osmr, Ovol1, Pcdh1, Pdcd10,
Phf11d, Phip, Phlda1, Pim1, Plat, Plau, Plcb1, Pmm2, Pole, Ppara, Ppia, Ppp2r5d, Prdx4, Pstpip1, Qpct, Rab32, Relb, Rgs1, Rnase2a, Sat1, Scn2a, Sele, Selp, Setbp1, Setx,
Sharpin, Shoc2, Slc11a1, Slc2a3, Slc6a1, Slc7a5, Socs1, Socs2, Spink5, Spp1, Sptbn4, Srrm2, St6gal1, Stac, Stat3, Stat4, Stat6, Stxbp1, Tap2, Tgfb1, Timd4, Tlr2, Tlr7, Tmem79, Tmsb10,
Tnf, Tnfaip6, Tnfrsf13b, Traf3ip2, Trim10, Trim31, Trim40, Trio, Trpv3, Tslp, Upp1, Vdr, Vnn1, Wasl
